Organism: Homo sapiens
Source: Rat Genome Database disease ontology annotations
Evidence codes: IAGP association of genotype and phenotype

Genes annotated directly (5):
- SLC13A5 (solute carrier family 13 member 5): IAGP from ClinVar PMID:25741868
- CAMK2B (calcium/calmodulin dependent protein kinase II beta): IAGP from ClinVar PMID:25741868
- RHEB (Ras homolog, mTORC1 binding): IAGP from ClinVar PMID:30414531
- GAD1 (glutamate decarboxylase 1): IAGP from ClinVar PMID:25741868
- MED13L (mediator complex subunit 13L): IAGP from ClinVar PMID:25741868

Further genes annotated to more specific terms (1):
ABCB1

Disease: Drug Resistant Epilepsy
Epileptic condition in which adequate trials of two tolerated and appropriately chosen and used ANTIEPILEPTIC DRUGS schedules to achieve sustained seizure freedom failed.
Identifier: DOID:9004798
Synonyms: Drug Refractory Epilepsies; Drug Refractory Epilepsy; Drug Resistant Epilepsies; Intractable Epilepsies; Intractable Epilepsy; Medication Resistant Epilepsies
Parent terms: is a epilepsy
Child terms with annotated genes: familial temporal lobe epilepsy 3 (1)
